Gene set: Vaccinia virus Ankara 64.7k Kelch-like protein f2
Species: Homo sapiens
Database: Enrichr library Virus-Host PPI P-HIPSTer 2020
Set type: human proteins that interact, or are predicted to interact, with a virus or viral protein
Resource: http://phipster.org/

Genes (132):
- APP (amyloid beta precursor protein)
- ARHGEF4 (Rho guanine nucleotide exchange factor 4)
- ATM (ATM serine/threonine kinase)
- ATRN (attractin)
- ATRNL1 (attractin like 1)
- B2M (beta-2-microglobulin)
- BAG3 (BAG cochaperone 3)
- BRCA1 (BRCA1 DNA repair associated)
- CCIN (calicin)
- CD8A (CD8 subunit alpha)
- CSNK2A1 (casein kinase 2 alpha 1)
- CTRB1 (chymotrypsinogen B1)
- CTRB2 (chymotrypsinogen B2)
- CTRL (chymotrypsin like)
- CTTN (cortactin)
- DIAPH1 (diaphanous related formin 1)
- DTX3 (deltex E3 ubiquitin ligase 3)
- EGFR (epidermal growth factor receptor)
- ENC1 (ectodermal-neural cortex 1)
- EP300 (EP300 lysine acetyltransferase)
- ESR1 (estrogen receptor 1)
- EVL (Enah/Vasp-like)
- EZR (ezrin)
- FASLG (Fas ligand)
- FBXO42 (F-box protein 42)
- FMNL1 (formin like 1)
- FN1 (fibronectin 1)
- GAN (gigaxonin)
- GRB2 (growth factor receptor bound protein 2)
- GSK3B (glycogen synthase kinase 3 beta)
- HCFC1 (host cell factor C1)
- HCFC2 (host cell factor C2)
- HLA-DMA (major histocompatibility complex, class II, DM alpha)
- HOXB2 (homeobox B2)
- HSPA5 (heat shock protein family A (Hsp70) member 5)
- IGBP1 (immunoglobulin binding protein 1)
- ITGA4 (integrin subunit alpha 4)
- IVNS1ABP (influenza virus NS1A binding protein)
- KBTBD11 (kelch repeat and BTB domain containing 11)
- KBTBD12 (kelch repeat and BTB domain containing 12)
- KBTBD13 (kelch repeat and BTB domain containing 13)
- KBTBD2 (kelch repeat and BTB domain containing 2)
- KBTBD3 (kelch repeat and BTB domain containing 3)
- KBTBD6 (kelch repeat and BTB domain containing 6)
- KBTBD7 (kelch repeat and BTB domain containing 7)
- KBTBD8 (kelch repeat and BTB domain containing 8)
- KEAP1 (kelch like ECH associated protein 1)
- KIR3DS1 (killer cell immunoglobulin like receptor, three Ig domains and short cytoplasmic tail 1)
- KLHDC1 (kelch domain containing 1)
- KLHDC10 (kelch domain containing 10)
- KLHDC2 (kelch domain containing 2)
- KLHDC3 (kelch domain containing 3)
- KLHDC4 (kelch domain containing 4)
- KLHDC8A (kelch domain containing 8A)
- KLHDC8B (kelch domain containing 8B)
- KLHL1 (kelch like family member 1)
- KLHL10 (kelch like family member 10)
- KLHL11 (kelch like family member 11)
- KLHL12 (kelch like family member 12)
- KLHL13 (kelch like family member 13)
- KLHL14 (kelch like family member 14)
- KLHL15 (kelch like family member 15)
- KLHL17 (kelch like family member 17)
- KLHL18 (kelch like family member 18)
- KLHL2 (kelch like family member 2)
- KLHL20 (kelch like family member 20)
- KLHL21 (kelch like family member 21)
- KLHL22 (kelch like family member 22)
- KLHL24 (kelch like family member 24)
- KLHL25 (kelch like family member 25)
- KLHL26 (kelch like family member 26)
- KLHL27 (kelch like family member 27)
- KLHL29 (kelch like family member 29)
- KLHL3 (kelch like family member 3)
- KLHL30 (kelch like family member 30)
- KLHL31 (kelch like family member 31)
- KLHL32 (kelch like family member 32)
- KLHL33 (kelch like family member 33)
- KLHL35 (kelch like family member 35)
- KLHL36 (kelch like family member 36)
- KLHL38 (kelch like family member 38)
- KLHL4 (kelch like family member 4)
- KLHL40 (kelch like family member 40)
- KLHL41 (kelch like family member 41)
- KLHL42 (kelch like family member 42)
- KLHL5 (kelch like family member 5)
- KLHL6 (kelch like family member 6)
- KLHL7 (kelch like family member 7)
- KLHL8 (kelch like family member 8)
- KLHL9 (kelch like family member 9)
- LZTR1 (leucine zipper like post translational regulator 1)
- MAPT (microtubule associated protein tau)
- MDM2 (MDM2 proto-oncogene)
- MEGF8 (multiple EGF like domains 8)
- MKLN1 (muskelin 1)
- NPM1 (nucleophosmin 1)
- PFAS (phosphoribosylformylglycinamidine synthase)
- PHKG2 (phosphorylase kinase catalytic subunit gamma 2)
- PRKAA1 (protein kinase AMP-activated catalytic subunit alpha 1)
- PRSS3P2 (PRSS3 pseudogene 2)
- PSMD1 (proteasome 26S subunit, non-ATPase 1)
- RABEPK (Rab9 effector protein with kelch motifs)
- RAD23B (RAD23 nucleotide excision repair protein B)
- RAPH1 (Ras association (RalGDS/AF-6) and pleckstrin homology domains 1)
- RNF43 (ring finger protein 43)
- RPL7A (ribosomal protein L7a)
- SFN (stratifin)
- SIRT1 (sirtuin 1)
- SMARCA2 (SWI/SNF related BAF chromatin remodeling complex subunit ATPase 2)
- SMARCA4 (SWI/SNF related BAF chromatin remodeling complex subunit ATPase 4)
- SQSTM1 (sequestosome 1)
- SRC (SRC proto-oncogene, non-receptor tyrosine kinase)
- SRPK2 (SRSF protein kinase 2)
- STAT1 (signal transducer and activator of transcription 1)
- STAT3 (signal transducer and activator of transcription 3)
- TBP (TATA-box binding protein)
- TP53 (tumor protein p53)
- TRIB3 (tribbles pseudokinase 3)
- TRIM28 (tripartite motif containing 28)
- TRIM66 (tripartite motif containing 66)
- UBC (ubiquitin C)
- UBD (ubiquitin like modifier D)
- VARS1 (valyl-tRNA synthetase 1)
- VCAM1 (vascular cell adhesion molecule 1)
- VCP (valosin containing protein)
- VCPIP1 (valosin containing protein interacting protein 1)
- YWHAB (tyrosine 3-monooxygenase/tryptophan 5-monooxygenase activation protein beta)
- YWHAE (tyrosine 3-monooxygenase/tryptophan 5-monooxygenase activation protein epsilon)
- YWHAG (tyrosine 3-monooxygenase/tryptophan 5-monooxygenase activation protein gamma)
- YWHAH (tyrosine 3-monooxygenase/tryptophan 5-monooxygenase activation protein eta)
- YWHAQ (tyrosine 3-monooxygenase/tryptophan 5-monooxygenase activation protein theta)
- YWHAZ (tyrosine 3-monooxygenase/tryptophan 5-monooxygenase activation protein zeta)
